# Mayer-Rokitansky-Kuster-Hauser syndrome

Organism: Homo sapiens
Source: Enrichr library Rare Diseases AutoRIF Gene Lists
Set type: genes associated with a disease
Resource: https://amp.pharm.mssm.edu/geneshot/

Genes (103):
- AGA (aspartylglucosaminidase)
- AMH (anti-Mullerian hormone)
- BBS1 (Bardet-Biedl syndrome 1)
- BBS2 (Bardet-Biedl syndrome 2)
- BBS4 (Bardet-Biedl syndrome 4)
- BBS7 (Bardet-Biedl syndrome 7)
- BCR (BCR activator of RhoGEF and GTPase)
- CCR4 (C-C motif chemokine receptor 4)
- CFTR (CF transmembrane conductance regulator)
- CHD7 (chromodomain helicase DNA binding protein 7)
- CMTM7 (CKLF like MARVEL transmembrane domain containing 7)
- CNOT10 (CCR4-NOT transcription complex subunit 10)
- COIL (coilin)
- COL3A1 (collagen type III alpha 1 chain)
- CTNNB1 (catenin beta 1)
- CYP11A1 (cytochrome P450 family 11 subfamily A member 1)
- CYP17A1 (cytochrome P450 family 17 subfamily A member 1)
- DLG1 (discs large MAGUK scaffold protein 1)
- DLK1 (delta like non-canonical Notch ligand 1)
- DLL1 (delta like canonical Notch ligand 1)
- EMX2 (empty spiracles homeobox 2)
- ESR1 (estrogen receptor 1)
- FGF2 (fibroblast growth factor 2)
- FGFR1 (fibroblast growth factor receptor 1)
- FMR1 (fragile X messenger ribonucleoprotein 1)
- FOXP2 (forkhead box P2)
- FSHR (follicle stimulating hormone receptor)
- GALT (galactose-1-phosphate uridylyltransferase)
- GEM (GTP binding protein overexpressed in skeletal muscle)
- GPI (glucose-6-phosphate isomerase)
- GSC (goosecoid homeobox)
- GSK3B (glycogen synthase kinase 3 beta)
- HNF1B (HNF1 homeobox B)
- HNRNPCL1 (heterogeneous nuclear ribonucleoprotein C like 1)
- HOXA10 (homeobox A10)
- HOXA11 (homeobox A11)
- HOXA13 (homeobox A13)
- HOXA7 (homeobox A7)
- HOXB2 (homeobox B2)
- HOXB5 (homeobox B5)
- HOXC8 (homeobox C8)
- HSD3B2 (hydroxy-delta-5-steroid dehydrogenase, 3 beta- and steroid delta-isomerase 2)
- IGFBP1 (insulin like growth factor binding protein 1)
- IL32 (interleukin 32)
- ITCH (itchy E3 ubiquitin protein ligase)
- ITIH1 (inter-alpha-trypsin inhibitor heavy chain 1)
- ITIH5 (inter-alpha-trypsin inhibitor heavy chain 5)
- JAG1 (jagged canonical Notch ligand 1)
- KIT (KIT proto-oncogene, receptor tyrosine kinase)
- KLHL4 (kelch like family member 4)
- KY (kyphoscoliosis peptidase)
- LAMC1 (laminin subunit gamma 1)
- LHX1 (LIM homeobox 1)
- LRP10 (LDL receptor related protein 10)
- MARCO (macrophage receptor with collagenous structure)
- MEFV (MEFV innate immunity regulator, pyrin)
- MIF (macrophage migration inhibitory factor)
- MKKS (MKKS centrosomal shuttling protein)
- MMP14 (matrix metallopeptidase 14)
- MUC1 (mucin 1, cell surface associated)
- MYCBP2 (MYC binding protein 2)
- NPAT (nuclear protein, coactivator of histone transcription)
- NR5A1 (nuclear receptor subfamily 5 group A member 1)
- NUCLEOLIN (nucleolin multifunctional protein)
- OR1F1 (olfactory receptor family 1 subfamily F member 1)
- OXTR (oxytocin receptor)
- PAX2 (paired box 2)
- PBX1 (PBX homeobox 1)
- PDE11A (phosphodiesterase 11A)
- PGR (progesterone receptor)
- PIGW (phosphatidylinositol glycan anchor biosynthesis class W)
- POLE (DNA polymerase epsilon, catalytic subunit)
- POLK (DNA polymerase kappa)
- PROP1 (PROP paired-like homeobox 1)
- PTER (phosphotriesterase related)
- PTPN3 (protein tyrosine phosphatase non-receptor type 3)
- PTS (6-pyruvoyltetrahydropterin synthase)
- RBM8A (RNA binding motif protein 8A)
- SHBG (sex hormone binding globulin)
- SHOX (SHOX homeobox)
- SOX2 (SRY-box transcription factor 2)
- SOX9 (SRY-box transcription factor 9)
- SRD5A2 (steroid 5 alpha-reductase 2)
- SRI (sorcin)
- SRY (sex determining region Y)
- TARS1 (threonyl-tRNA synthetase 1)
- TBX3 (T-box transcription factor 3)
- TBX5 (T-box transcription factor 5)
- TBX6 (T-box transcription factor 6)
- TP63 (tumor protein p63)
- TRIM32 (tripartite motif containing 32)
- TRIM71 (tripartite motif containing 71)
- TRO (trophinin)
- TSPY1 (testis specific protein Y-linked 1)
- VIP (vasoactive intestinal peptide)
- WNT4 (Wnt family member 4)
- WNT5A (Wnt family member 5A)
- WNT7A (Wnt family member 7A)
- WNT9A (Wnt family member 9A)
- WNT9B (Wnt family member 9B)
- WT1 (WT1 transcription factor)
- ZNF205 (zinc finger protein 205)
- ZNF816 (zinc finger protein 816)
